GO term: voltage-gated monoatomic ion channel activity involved in regulation of presynaptic membrane potential
Species: Gallus gallus
Database: Gene Ontology annotations
Description: Voltage-gated ion channel activity, occurring in the presynaptic membrane, involved in regulation of presynaptic membrane potential. This is a key step in synaptic transmission, following the arrival of an action potential at the synapse.
Identifier: GO:0099508
Synonyms: voltage gated ion channel activity involved in regulation of presynaptic membrane potential; voltage-dependent ion channel activity involved in regulation of pre-synaptic membrane potential; voltage-dependent ion channel activity involved in regulation of presynaptic membrane potential; voltage-gated ion channel activity involved in regulation of pre-synaptic membrane potential
Parent terms: is a voltage-gated monoatomic ion channel activity
Aspect: molecular function
Evidence codes: IEA electronic annotation

Genes annotated directly (2):
- KCNJ11 (potassium inwardly rectifying channel subfamily J member 11): enables, IEA
- KCNJ8 (Potassium inwardly rectifying channel subfamily J member 8): enables, IEA
